Organism: Homo sapiens
Source: miEAA, miRTarBase mature

microRNAs (117):
- hsa-miR-548ac
- hsa-miR-4433b-5p
- hsa-miR-548g-3p
- hsa-miR-548z
- hsa-miR-301a-5p
- hsa-miR-3925-5p
- hsa-miR-548ar-3p
- hsa-miR-548t-5p
- hsa-miR-519b-3p
- hsa-miR-485-3p
- hsa-miR-548k
- hsa-miR-4799-5p
- hsa-miR-4700-3p
- hsa-miR-508-3p
- hsa-miR-141-5p
- hsa-miR-106a-5p
- hsa-miR-548j-3p
- hsa-miR-3680-3p
- hsa-miR-8054
- hsa-miR-4731-3p
- hsa-miR-2053
- hsa-miR-548az-5p
- hsa-miR-539-3p
- hsa-miR-548f-3p
- hsa-miR-4653-5p
- hsa-miR-548aj-3p
- hsa-miR-208b-5p
- hsa-miR-4327
- hsa-miR-650
- hsa-miR-298
- hsa-miR-20b-5p
- hsa-miR-548x-3p
- hsa-miR-4695-5p
- hsa-miR-526b-3p
- hsa-miR-455-3p
- hsa-miR-1827
- hsa-miR-4646-3p
- hsa-miR-5585-5p
- hsa-miR-6755-3p
- hsa-miR-20a-5p
- hsa-miR-1252-3p
- hsa-miR-548g-5p
- hsa-miR-33a-5p
- hsa-miR-1910-3p
- hsa-miR-520d-5p
- hsa-miR-548az-3p
- hsa-miR-627-3p
- hsa-miR-5008-3p
- hsa-miR-660-3p
- hsa-miR-524-5p
- hsa-miR-3646
- hsa-miR-548am-3p
- hsa-miR-548aj-5p
- hsa-miR-6511a-5p
- hsa-miR-5003-3p
- hsa-miR-3613-3p
- hsa-miR-548a-3p
- hsa-miR-519c-3p
- hsa-miR-301b-5p
- hsa-miR-665
- hsa-miR-1301-3p
- hsa-miR-135b-5p
- hsa-miR-4667-3p
- hsa-miR-5582-3p
- hsa-miR-3140-5p
- hsa-miR-3921
- hsa-miR-568
- hsa-miR-376c-3p
- hsa-miR-519a-3p
- hsa-miR-548d-3p
- hsa-miR-6840-3p
- hsa-miR-208a-5p
- hsa-miR-19a-3p
- hsa-miR-6817-3p
- hsa-miR-6889-3p
- hsa-miR-3159
- hsa-miR-106b-5p
- hsa-miR-548x-5p
- hsa-miR-7156-3p
- hsa-miR-19b-3p
- hsa-miR-124-3p
- hsa-miR-200b-5p
- hsa-miR-4738-3p
- hsa-miR-146a-3p
- hsa-miR-1246
- hsa-miR-5047
- hsa-miR-548e-3p
- hsa-let-7a-2-3p
- hsa-miR-519d-3p
- hsa-miR-26b-5p
- hsa-miR-135a-5p
- hsa-miR-93-5p
- hsa-miR-548bb-3p
- hsa-miR-548aq-3p
- hsa-miR-7849-3p
- hsa-miR-7157-3p
- hsa-miR-200a-5p
- hsa-miR-6737-3p
- hsa-miR-3688-3p
- hsa-miR-548ax
- hsa-miR-548aw
- hsa-miR-548ae-3p
- hsa-miR-1470
- hsa-let-7g-3p
- hsa-miR-6894-5p
- hsa-miR-17-5p
- hsa-miR-548f-5p
- hsa-miR-33b-5p
- hsa-miR-548ao-5p
- hsa-miR-4801
- hsa-miR-30b-5p
- hsa-miR-548av-5p
- hsa-miR-3612
- hsa-miR-548h-3p
- hsa-miR-4660
- hsa-miR-548ah-3p
- hsa-miR-1468-3p

microRNA set: SKIL
